# autosomal recessive congenital ichthyosis 8

Organism: Rattus norvegicus
Source: Alliance of Genome Resources disease annotations
Evidence codes: IEA electronic annotation

An autosomal recessive congenital ichthyosis characterized by diffuse lamellar ichthyosis, slight facial erythema, hyperkeratosis, orthokeratosis, hypergranulosis, and acanthosis that has material basis in homozygous mutation in the LIPN gene on chromosome 10q23.

Associated genes (1):
- Lipn (lipase, family member N): implicated via orthology, IEA based on LIPN (Hsa)

Identifier: DOID:0060717
Synonyms: ARCI8; lamellar ichthyosis 4; late-onset lamellar ichthyosis; LI4; LIPN-RELATED CONDITION
Parent terms: is a autosomal recessive congenital ichthyosis
